BCHE
Homo sapiens, Enrichr library BioPlex 2017

Set type: proteins that physically interact with the named protein or belong to its complex
Resource: http://bioplex.hms.harvard.edu/

Genes (28):
ACTN3, ASPH, COLQ, CPSF7, DEFA1, DIAPH3, DKC1, ENAH, ENTPD5, FAM120A, FBXO2, LOXL1, LTBP1, MANEAL, MIA2, NAF1, NHP2, NOP10, PALLD, PTPRK, SCGB1D1, SCGB1D4, SF1, SHTN1, SLAMF1,
SMR3B, TUBA3C, WASL
